# abnormal limb bud morphology

Organism: Mus musculus
Source: Mouse Genome Informatics, Mammalian Phenotype annotations of single-gene genotypes

any structural anomaly of the mesenchymal outgrowth on the lateral trunk of the embryo that develops into the limbs

Genes whose perturbation gives this phenotype (51):
- Lipt2 (lipoyl(octanoyl) transferase 2 (putative)): Lipt2<em1(IMPC)Bay>/Lipt2<em1(IMPC)Bay>
- Alg10 (ALG10 alpha-1,2-glucosyltransferase): Alg10b<tm1.1(KOMP)Vlcg>/Alg10b<tm1.1(KOMP)Vlcg>
- Hand1 (heart and neural crest derivatives expressed 1): Hand1<tm2.1(Hand1)Abfi>/Hand1<tm2.1(Hand1)Abfi> PMID:20737509
- Tcf7l1 (transcription factor 7 like 1 (T cell specific, HMG box)): Tcf7l1<tm1.1Bjme>/Tcf7l1<tm1.1Bjme> PMID:22573616
- Csnk2a1 (casein kinase 2, alpha 1 polypeptide): Csnk2a1<tm1Dcs>/Csnk2a1<tm1Dcs> PMID:17954558
- Mdga2 (MAM domain containing glycosylphosphatidylinositol anchor 2): Mdga2<Adp>/Mdga2<+> PMID:2090433
- Sufu (SUFU negative regulator of hedgehog signaling): Sufu<tm1b(KOMP)Wtsi>/Sufu<tm1b(KOMP)Wtsi>
- Os (oligosyndactylism): Os/Os<+> PMID:4305644
- Arid3a (AT-rich interaction domain 3A): Arid3a<tm1b(KOMP)Wtsi>/Arid3a<tm1b(KOMP)Wtsi>
- Tbx15 (T-box 15): Tbx15<tm1Akis>/Tbx15<tm1Akis> PMID:15652702
- Trp63 (transformation related protein 63): Trp63<tm1Fmc>/Trp63<tm1Fmc> PMID:10227294
- Rad51d (RAD51 paralog D): Rad51d<tm1Jcs>/Rad51d<tm1Jcs> PMID:10705376
- Ift140 (intraflagellar transport 140): Ift140<cauli>/Ift140<cauli> PMID:24009529
- Pcsk5 (proprotein convertase subtilisin/kexin type 5): Pcsk5<tm1b(KOMP)Mbp>/Pcsk5<tm1b(KOMP)Mbp>
- St14 (suppression of tumorigenicity 14 (colon carcinoma)): St14<tm1.1(KOMP)Vlcg>/St14<tm1.1(KOMP)Vlcg>
- Reck (reversion-inducing-cysteine-rich protein with kazal motifs): Reck<tm1.1Noda>/Reck<tm2.2Noda> PMID:23213437
- Togaram1 (TOG array regulator of axonemal microtubules 1): Togaram1<em1(IMPC)J>/Togaram1<em1(IMPC)J>
- Gas1 (growth arrest specific 1): Gas1<tm1Fan>/Gas1<tm1Fan> PMID:12399319
- Bloc1s2 (biogenesis of lysosomal organelles complex-1, subunit 2): Bloc1s2<tm1.1(KOMP)Mbp>/Bloc1s2<tm1.1(KOMP)Mbp>
- Pbx1 (pre B cell leukemia homeobox 1): Pbx1<tm1Mlc>/Pbx1<tm1Mlc> PMID:11566859
- Ift88 (intraflagellar transport 88): Ift88<Tg737Rpw>/Ift88<Tg737Rpw> PMID:12701101; Ift88<tm1Rpw>/Ift88<tm1Rpw> PMID:12701101
- Gli3 (GLI-Kruppel family member GLI3): Gli3<Xt>/Gli3<Xt> PMID:6049666
- Aktip (AKT interacting protein): Fts/Fts PMID:12413903
- Myo18a (myosin XVIIIA): Myo18a<tm1b(KOMP)Wtsi>/Myo18a<tm1b(KOMP)Wtsi>
- Nog (noggin): Nog<tm1Amc>/Nog<tm1Amc> PMID:16598734
- Jag2 (jagged 2): Jag2<sm>/Jag2<sm> PMID:4305644
- Cox7c (cytochrome c oxidase subunit 7C): Cox7c<tm1b(KOMP)Mbp>/Cox7c<tm1b(KOMP)Mbp>
- Dync2i2 (dynein 2 intermediate chain 2): Dync2i2<tm1Blnw>/Dync2i2<tm1Blnw> PMID:28379358
- Tmem132a (transmembrane protein 132A): Tmem132a<tm1b(KOMP)Wtsi>/Tmem132a<tm1b(KOMP)Wtsi>
- Dkk1 (dickkopf WNT signaling pathway inhibitor 1): Dkk1<tm1Lmgd>/Dkk1<tm1Lmgd> PMID:11702953
- Rpgrip1l (Rpgrip1-like): Rpgrip1l<tm1Urt>/Rpgrip1l<tm1Urt> PMID:17553904
- Uqcc3 (ubiquinol-cytochrome c reductase complex assembly factor 3): Uqcc3<em1(IMPC)Bay>/Uqcc3<em1(IMPC)Bay>
- Fgf10 (fibroblast growth factor 10): Fgf10<tm1Ska>/Fgf10<tm1Ska> PMID:9916808
- Grem1 (gremlin 1, DAN family BMP antagonist): Grem1<ld>/Grem1<ld> PMID:2612902
- Hand2 (heart and neural crest derivatives expressed 2): Hand2<tm2Eno>/Hand2<tm2Eno> PMID:19211672
- Vhl (von Hippel-Lindau tumor suppressor): Vhl<tm1Bjg>/Vhl<tm1Bjg> PMID:9651579
- Rexo1 (REX1, RNA exonuclease 1): Rexo1<em1(IMPC)J>/Rexo1<em1(IMPC)J>
- Intu (inturned planar cell polarity protein): Intu<tm1.2Aliu>/Intu<tm1.2Aliu> PMID:20067783
- Mycn (Mycn proto-oncogene, bHLH transcription factor): Mycn<tm1Knd>/Mycn<tm1Knd> PMID:8404543
- Piezo1 (piezo-type mechanosensitive ion channel component 1): Piezo1<tm1b(KOMP)Wtsi>/Piezo1<tm1b(KOMP)Wtsi>
- Ube2f (ubiquitin-conjugating enzyme E2F (putative)): Ube2f<em1(IMPC)Mbp>/Ube2f<em1(IMPC)Mbp>
- Pigq (phosphatidylinositol glycan anchor biosynthesis, class Q): Pigq<tm2b(EUCOMM)Wtsi>/Pigq<tm2b(EUCOMM)Wtsi>
- Rab34 (RAB34, member RAS oncogene family): Rab34<tm1b(EUCOMM)Hmgu>/Rab34<tm1b(EUCOMM)Hmgu>
- T (brachyury, T-box transcription factor T): T/T; T<c>/T<c> PMID:2658196; T<c>/T<c> PMID:5906493
- Dnajc16 (DnaJ heat shock protein family (Hsp40) member C16): Dnajc16<tm1.1(KOMP)Vlcg>/Dnajc16<tm1.1(KOMP)Vlcg>
- Lrp1 (low density lipoprotein receptor-related protein 1): Lrp1<tm1.1(KOMP)Wtsi>/Lrp1<tm1.1(KOMP)Wtsi>
- Kif7 (kinesin family member 7): Kif7<tm1Lex>/Kif7<tm1Lex> PMID:19592253
- Chuk (conserved helix-loop-helix ubiquitous kinase): Chuk<tm1Aki>/Chuk<tm1Aki> PMID:10195895; Chuk<tm1Ver>/Chuk<tm1Ver> PMID:10346820
- Stip1 (stress-induced phosphoprotein 1): Stip1<tm1.2Mamp>/Stip1<tm1.2Mamp> PMID:23729591
- Ddrgk1 (DDRGK domain containing 1): Ddrgk1<em1Brle>/Ddrgk1<em1Brle> PMID:28263186
- Sfn (stratifin): Sfn<Er>/Sfn<Er> PMID:6746880

Further genes annotated to more specific terms (43):
- Aldh1a2 (aldehyde dehydrogenase family 1, subfamily A2)
- Alx4 (aristaless-like homeobox 4)
- Bmp7 (bone morphogenetic protein 7)
- Ccnf (cyclin F)
- Cpox (coproporphyrinogen oxidase)
- Dbf (doublefoot)
- Elp1 (elongator complex protein 1)
- En1 (engrailed 1)
- Fbxl19 (F-box and leucine-rich repeat protein 19)
- Fgfr1 (fibroblast growth factor receptor 1)
- Fgfr2 (fibroblast growth factor receptor 2)
- Fn1 (fibronectin 1)
- Fuz (fuzzy planar cell polarity protein)
- Gdf11 (growth differentiation factor 11)
- Gdf5 (growth differentiation factor 5)
- Gpr161 (G protein-coupled receptor 161)
- Hacd2 (3-hydroxyacyl-CoA dehydratase 2)
- Hus1 (HUS1 checkpoint clamp component)
- Katnb1 (katanin p80 (WD40-containing) subunit B 1)
- Lrp4 (low density lipoprotein receptor-related protein 4)
- Lrp6 (low density lipoprotein receptor-related protein 6)
- Lx (luxate)
- Mecom (MDS1 and EVI1 complex locus)
- Ofd1 (OFD1, centriole and centriolar satellite protein)
- Osr1 (odd-skipped related transcription factor 1)
- P4ha1 (procollagen-proline, 2-oxoglutarate 4-dioxygenase (proline 4-hydroxylase), alpha 1 polypeptide)
- Pitx1 (paired-like homeodomain transcription factor 1)
- Ps (polysyndactyly)
- Rbl2 (RB transcriptional corepressor like 2)
- Rdh10 (retinol dehydrogenase 10 (all-trans))
- Rspo2 (R-spondin 2)
- Sall4 (spalt like transcription factor 4)
- Sirt1 (sirtuin 1)
- Smo (smoothened, frizzled class receptor)
- Sp8 (trans-acting transcription factor 8)
- Tbx3 (T-box 3)
- Tbx4 (T-box 4)
- Tctn2 (tectonic family member 2)
- Tmem107 (transmembrane protein 107)
- Vcl (vinculin)
- Vegfa (vascular endothelial growth factor A)
- Wdr19 (WD repeat domain 19)
- Xpl (X-linked polydactyly)

Identifier: MP:0005650
Parent terms: is a abnormal embryonic tissue morphology; is a abnormal limb development
Child terms with annotated genes: abnormal apical ectodermal ridge morphology (24); absent limb buds (13); broad limb buds (8); small limb buds (16); abnormal limb mesenchyme morphology (10); abnormal zone of polarizing activity morphology (2); abnormal forelimb bud morphology (11); abnormal hindlimb bud morphology (13)
